Organism: Homo sapiens
Source: miEAA, miRTarBase mature

microRNAs (9):
hsa-miR-377-3p, hsa-miR-3684, hsa-miR-4764-3p, hsa-miR-3924, hsa-miR-106a-3p, hsa-miR-8485, hsa-miR-3675-3p, hsa-miR-216b-5p, hsa-miR-6716-5p

microRNA set: ARPC4
